# Kostmann syndrome

Organism: Homo sapiens
Source: Orphanet rare diseases and associated genes

Kostmann syndrome is a rare, severe, congenital neutropenia disorder characterized by a lack of mature neutrophils (absolute neutrophil counts less than 500 cells/mm3) associated with frequent, recurrent bacterial infections (e.g. otitis media, pneumonia, sinusitis, urinary tract infections, abscesses of skin and/or liver) and increased promyelocytes in the bone marrow. Periodontal disease, as well as neurological symptoms, such as cognitive impairment, severe neurodegeneration and epilepsy, have been reported in some patients.

Associated genes (1):
- HAX1 (HCLS1 associated protein X-1): disease-causing germline mutation(s), PMID:17187068

Identifier: ORPHA:99749
Parent terms: is a Inherited cancer-predisposing syndrome; is a Autosomal recessive severe congenital neutropenia
